# TONSL-AS1

Organism: Homo sapiens
Source: Enrichr library lncHUB lncRNA Co-Expression
Set type: genes whose expression correlates most with the named gene across public RNA-seq samples
Resource: https://amp.pharm.mssm.edu/lnchub/

Genes (100):
- GLI4 (GLI family zinc finger 4)
- LRRC24 (leucine rich repeat containing 24)
- HSF1 (heat shock transcription factor 1)
- MRPL4 (mitochondrial ribosomal protein L4)
- THEM6 (thioesterase superfamily member 6)
- ZFTRAF1 (zinc finger TRAF-type and ring finger containing 1)
- ENTREP3 (endosomal transmembrane epsin interactor 3)
- CYC1 (cytochrome c1)
- ADAT3 (adenosine deaminase tRNA specific 3)
- TOP1MT (DNA topoisomerase I mitochondrial)
- DCAF15 (DDB1 and CUL4 associated factor 15)
- ZNF865 (zinc finger protein 865)
- ZBTB45 (zinc finger and BTB domain containing 45)
- SLC29A2 (solute carrier family 29 member 2)
- MROH6 (maestro heat like repeat family member 6)
- NDOR1 (NADPH dependent diflavin oxidoreductase 1)
- MROH1 (maestro heat like repeat family member 1)
- FBXO46 (F-box protein 46)
- DHX34 (DExH-box helicase 34)
- TONSL (tonsoku like, DNA repair protein)
- RNF126 (ring finger protein 126)
- RFX1 (regulatory factor X1)
- PTPN23 (protein tyrosine phosphatase non-receptor type 23)
- SHARPIN (SHANK associated RH domain interactor)
- SCRIB (scribble planar cell polarity protein)
- CAD (carbamoyl-phosphate synthetase 2, aspartate transcarbamylase, and dihydroorotase)
- NR2F6 (nuclear receptor subfamily 2 group F member 6)
- BICRA (BRD4 interacting chromatin remodeling complex associated protein)
- MAP1S (microtubule associated protein 1S)
- ZNF837 (zinc finger protein 837)
- RECQL4 (RecQ like helicase 4)
- EXOSC4 (exosome component 4)
- ZC3H3 (zinc finger CCCH-type containing 3)
- CARM1 (coactivator associated arginine methyltransferase 1)
- SLC52A2 (solute carrier family 52 member 2)
- CAPN15 (calpain 15)
- ZNF282 (zinc finger protein 282)
- ZNF598 (zinc finger protein 598, E3 ubiquitin ligase)
- SLC39A4 (solute carrier family 39 member 4)
- SAMD10 (sterile alpha motif domain containing 10)
- PARS2 (prolyl-tRNA synthetase 2, mitochondrial)
- RPUSD1 (RNA pseudouridine synthase domain containing 1)
- ZNF574 (zinc finger protein 574)
- ZNF503 (zinc finger protein 503)
- PCNX3 (pecanex 3)
- PRR7 (proline rich 7, synaptic)
- TMEM201 (transmembrane protein 201)
- ZNF414 (zinc finger protein 414)
- SMPD4 (sphingomyelin phosphodiesterase 4)
- HGH1 (HGH1 cochaperone)
- CPSF1 (cleavage and polyadenylation specific factor 1)
- ADCK5 (aarF domain containing kinase 5)
- LRRC14 (leucine rich repeat containing 14)
- TFAP4 (transcription factor AP-4)
- CHTF18 (chromosome transmission fidelity factor 18)
- PUF60 (poly(U) binding splicing factor 60)
- RBM14 (RNA binding motif protein 14)
- MEN1 (menin 1)
- MED25 (mediator complex subunit 25)
- PPP1R16A (protein phosphatase 1 regulatory subunit 16A)
- FBXL6 (F-box and leucine rich repeat protein 6)
- DGAT1 (diacylglycerol O-acyltransferase 1)
- MED26 (mediator complex subunit 26)
- CHERP (calcium homeostasis endoplasmic reticulum protein)
- TIGD5 (tigger transposable element derived 5)
- SLC33A2 (solute carrier family 33 member 2)
- ATP13A1 (ATPase 13A1)
- ZNF628 (zinc finger protein 628)
- PYCR3 (pyrroline-5-carboxylate reductase 3)
- WIZ (WIZ zinc finger)
- DNAAF5 (dynein axonemal assembly factor 5)
- C1orf159 (chromosome 1 open reading frame 159)
- ZNF777 (zinc finger protein 777)
- C8orf82 (chromosome 8 open reading frame 82)
- ZFP41 (ZFP41 zinc finger protein)
- SACK1H (scaffolding CK1 anchoring protein H)
- ZNF707 (zinc finger protein 707)
- TMEM238 (transmembrane protein 238)
- GFUS (GDP-L-fucose synthase)
- TEX22 (testis expressed 22)
- ARHGAP39 (Rho GTPase activating protein 39)
- ZNF579 (zinc finger protein 579)
- MAF1 (MAF1 negative regulator of RNA polymerase III)
- EHMT2 (euchromatic histone lysine methyltransferase 2)
- CTU1 (cytosolic thiouridylase subunit 1)
- CHRAC1 (chromatin accessibility complex subunit 1)
- RAVER1 (ribonucleoprotein, PTB binding 1)
- F8A2 (coagulation factor VIII associated 2)
- SCAF1 (SR-related CTD associated factor 1)
- ZNF696 (zinc finger protein 696)
- ZNF787 (zinc finger protein 787)
- KMT5C (lysine methyltransferase 5C)
- FBRSL1 (fibrosin like 1)
- CNOT3 (CCR4-NOT transcription complex subunit 3)
- ZNF16 (zinc finger protein 16)
- RPS2 (ribosomal protein S2)
- MYPOP (Myb related transcription factor, partner of profilin)
- BOP1 (BOP1 ribosomal biogenesis factor)
- GPAA1 (glycosylphosphatidylinositol anchor attachment 1)
- SETD1A (SET domain containing 1A, histone lysine methyltransferase)
